Organism: Rattus norvegicus
Source: Gene Ontology annotations
Aspect: biological process
Evidence codes: IBA biological aspect of ancestor; IEA electronic annotation; IEP expression pattern; IMP mutant phenotype; ISO sequence orthology; ISS sequence or structural similarity

Genes annotated directly (14):
- Fignl1 (fidgetin-like 1): involved in, ISS; ISO
- Nampt (nicotinamide phosphoribosyltransferase): involved in, IEP PMID:27681750
- Tp53 (tumor protein p53): acts upstream of or within, ISO | involved in, ISO
- Rhno1 (RAD9-HUS1-RAD1 interacting nuclear orphan 1): involved in, IEA
- Cnot12 (CCR4-NOT transcription complex subunit 12): involved in, IBA; IEA; ISO
- Swi5 (SWI5 homologous recombination repair protein): involved in, ISS; ISO
- Mgmt (O-6-methylguanine-DNA methyltransferase): involved in, IEP PMID:9780001
- Rhob (ras homolog family member B): involved in, ISS; IEA
- Atm (ATM serine/threonine kinase): involved in, IMP PMID:28007901
- Rad9b (RAD9 checkpoint clamp component B): involved in, IBA
- Tgfb1 (transforming growth factor, beta 1): acts upstream of or within, ISO | involved in, IEP PMID:25600523; IEA
- Rad9a (RAD9 checkpoint clamp component A): involved in, IBA; ISO
- Itgb1 (integrin subunit beta 1): involved in, IEP PMID:19714308
- Mfn2 (mitofusin 2): involved in, IEP PMID:26415228

Genes annotated directly: acts upstream of or within, ISO (5):
- Bbc3 (Bcl-2 binding component 3)
- Fbxo4 (F-box protein 4)
- Itgb6 (integrin subunit beta 6)
- Kdm4d (lysine demethylase 4D)
- Snai2 (snail family transcriptional repressor 2)

Genes annotated directly: involved in, ISO (20):
- Grb2 (growth factor receptor bound protein 2)
- Mir21 (microRNA 21)
- Brcc3 (BRCA1/BRCA2-containing complex subunit 3)
- Sirt1 (sirtuin 1)
- Ints7 (integrator complex subunit 7)
- Mapk14 (mitogen activated protein kinase 14)
- Rad51ap1 (RAD51 associated protein 1)
- Gadd45a (growth arrest and DNA-damage-inducible, alpha)
- Tank (TRAF family member-associated NFKB activator)
- Brca1 (BRCA1, DNA repair associated)
- Babam2 (BRISC and BRCA1 A complex member 2)
- Clock (clock circadian regulator)
- Spidr (scaffold protein involved in DNA repair)
- Rpl26 (ribosomal protein L26)
- Net1 (neuroepithelial cell transforming 1)
- Brca2 (BRCA2, DNA repair associated)
- Rad51 (RAD51 recombinase)
- Bard1 (BRCA1 associated RING domain 1)
- Eef1d (eukaryotic translation elongation factor 1 delta)
- Lig4 (DNA ligase 4)

Genes annotated directly: involved in, IEA; ISO (7):
- Rad1 (RAD1 checkpoint DNA exonuclease)
- Tnf (tumor necrosis factor)
- Hus1 (HUS1 checkpoint clamp component)
- Ect2 (epithelial cell transforming 2)
- Ino80 (INO80 complex ATPase subunit)
- Cdkn1a (cyclin-dependent kinase inhibitor 1A)
- Blm (BLM RecQ like helicase)

Further genes annotated to more specific terms (59):
Yap1 H2ac10 Xrcc5 Prap1 Hist1h2ac Hist1h2an Dbn1 Hist1h2af Mdm2 Cyba Nipbl H2ax H2ac25 Egr1 H2ac4 Dnm2 Elk1 Map3k20 Kat5 Lcn2 Nox4 Gtf2h5 Ddias Chek2 Sfrp1
Trex1 Tmem109 Hist1h2ah Xrcc6 LOC100910554 H2ac12 Bcl2l1 Hras H2ac23 Cryab Cdkn2a hist1h2ail2 Tp53bp1 Nucks1 Hsf1 Rnf4 H2ac18 Kdm1a Tspyl5 H2ac21 Sfrp2 H2ac20 H2aj Zmpste24 Ccnd2
Wrn Atr Hspa5 Rpl13a Hamp H2ac1 Hist1h2al1 Hist2h2aa2 Hist1h2ai

GO term: cellular response to ionizing radiation
Any process that results in a change in state or activity of a cell (in terms of movement, secretion, enzyme production, gene expression, etc.) as a result of a ionizing radiation stimulus. Ionizing radiation is radiation with sufficient energy to remove electrons from atoms and may arise from spontaneous decay of unstable isotopes, resulting in alpha and beta particles and gamma rays. Ionizing radiation also includes X-rays.
Identifier: GO:0071479
Synonyms: cellular response to ionising radiation; cellular response to ionizing radiation stimulus
Parent terms: is a response to ionizing radiation; is a cellular response to radiation
Child terms with annotated genes: cellular response to gamma radiation (53); cellular response to X-ray (15)
